Organism: Homo sapiens
Source: DSigDB
Evidence: ChEMBL activity

Targets (8):
- MPHOSPH8 (M-phase phosphoprotein 8): Potency 50118.7 nM
- CYP2C19 (cytochrome P450 family 2 subfamily C member 19): AC50 3981.07 nM; Potency 3981.1 nM; Potency 5011.9 nM
- CYP2C9 (cytochrome P450 family 2 subfamily C member 9): AC50 10000.0 nM; Potency 10000.0 nM
- DRD2 (dopamine receptor D2)
- CYP1A2 (cytochrome P450 family 1 subfamily A member 2): AC50 31622.8 nM
- DRD1 (dopamine receptor D1): Potency 354.8 nM
- CYP2D6 (cytochrome P450 family 2 subfamily D member 6 (gene/pseudogene)): Potency 501.2 nM
- DRD5 (dopamine receptor D5)

Compound: LE 300
